MP_ABNORMAL_DEFECATION
Mus musculus, MSigDB 2026.2.Mm, Mammalian Phenotype Ontology

anomaly in the discharge of feces from the body

Exact source: MP:0003866

Members (78):
Dst, Nfkb1, Mir139, Foxp3, B3gnt6, Lif, Nkx2-3, Abcb1a, Ccr2, Snca, Reln, Itpkb, Ahr, En2, Mmp7, Espn, Trpv5, Muc13, Pcsk1, Rab8a, Wfs1, Npy, Nlrp6, Tvp23b, Nsmf,
Gatm, Oxt, Slc18a2, Hoxa11os, Muc2, Gsdmd, Thra, Elf3, Gbp2b, Epcam, Drd2, Prkdc, Mlxipl, Nlrp9b, Dll1, Gnai2, Ffar2, Pdyn, Aebp2, Cisd2, Gpa33, Slc9a3, Il2, Lep, Ckmt1,
Krt8, Atp12a, Cdh23, Gfus, Slc26a3, Ptpn2, Gimap5, Npy6r, Ptprc, Ace2, Ret, Ncoa3, Cerk, Khdrbs2, Gucy2c, Cacnb4, Myo5b, Jak3, Nfil3, Slc4a4, Cldn17, Map3k8, Gdnf, Gt(ROSA)26Sor, Sgk3,
Abhd11, Il2ra, Dync1li1
